GO term: tRNA (guanine(26)-N2)-dimethyltransferase activity
Species: Sus scrofa
Database: Gene Ontology annotations
Description: Catalysis of the reaction:guanosine(26) in tRNA + 2 S-adenosyl-L-methionine = 2 H+ + N(2)-dimethylguanosine(26) in tRNA + 2 S-adenosyl-L-homocysteine.
Identifier: GO:0160104
Synonyms: tRNA (guanine(26)-N(2))-dimethyltransferase activity; tRNA (guanosine(26)-N(2))-dimethyltransferase activity; tRNA (m(2)2G26)dimethyltransferase
Parent terms: is a N-methyltransferase activity; is a tRNA (guanine) methyltransferase activity
Aspect: molecular function
Evidence codes: IBA biological aspect of ancestor; IEA electronic annotation

Genes annotated directly (1):
- TRMT1 (tRNA methyltransferase 1): enables, IEA; IBA
